Organism: Homo sapiens
Source: Harmonizome dataset Heiser et al., PNAS, 2011 Cell Line Gene Expression Profiles (part 1 of 2)
Set type: cell line
Association: gene-cell line associations by differential expression of gene across cell lines
Measurement: gene expression by microarray

High expression (981):
MELTF, MUC16, ABCA6, SCNN1G, VNN1, OSBP2, RP1, CREG2, ITGB7, FPR1, C1QTNF1, SCNN1B, COL4A4, LIPK, ROS1, ARL14, PADI1, VNN3P, DEFB1, SLC6A14, RNASE8, PDK4, SNCAIP, HOXA5, TJP1,
SEC14L2, LY75, SAA4, SQOR, KLF12, MCF2, MAPK8IP3, PPL, TRIM8, ITGB2, TPCN1, FGD4, TFPI, RHOF, MAFF, OR51G1, IL1RAPL2, C3, VSTM2L, ITGA1, BAG1, CALCOCO1, HOXA4, TNFAIP8, EIF1AY,
FDX1, NMU, HSD11B1, GJB3, ZC3H12C, NIBAN2, BMP2, PTPN9, DIXDC1, IGFBP6, TSHZ1, NGEF, SLC35C1, SLC39A8, FLNB, HOXA3, PRKAG2, STARD13, GPRC5A, HERC4, PLLP, ADGRL4, TMOD3, SSTR1, IRAK3,
RPE65, CCNDBP1, ZC3H12A, CSNK1E, OTUB2, LTBP2, ALOX5AP, IL13, FBXL2, PTTG1IP, BIRC3, LRRK1, IFNG, NTN4, LAMA3, LMO7, PAPPA, CCDC68, GABRA2, KRT15, TNIP1, PYGB, ARRDC2, PITPNM3, NRP2,
ITGA2, MAP3K5, NFKBIZ, KYNU, A2ML1, SERPINB4, LRRC34, TFCP2L1, SAMSN1, PECAM1, TSPAN18, TNIP3, VNN2, CXCL5, SULT1E1, PID1, SERPINB3, CXCL1, MMP28, SMAD3, SDCBP2, PSCA, SESTD1, NOX5, GCNT3,
HERC3, WFDC9, TGFBR2, KLF6, DOCK9, TRAK1, NNMT, ITPR3, RASA2, ANPEP, FNDC4, SLC66A2, NALCN, BMAL2, KLF5, ELK3, CXCL3, TNFAIP2, REEP3, INHBA, A4GALT, SULT1B1, VILL, DSG2, PTPRB,
WFDC2, ARHGEF4, PLD2, ANGPTL3, PLEKHA5, ARHGAP45, FHOD3, TRIP10, RASGRF2, RPS6KA2, RAB27A, CAVIN3, STRA6, ERCC6, ARHGAP18, EVI2B, MYO1D, B4GALT1, BMP1, PDZD8, DNER, FAP, PPTC7, CYP4F12, PFKP,
MVP, SRGAP1, DCBLD1, OLAH, OR10K1, NFKBIA, FURIN, ULK2, ABCC3, SDC4, MMP13, NFKB2, AVPI1, ANGPTL4, AKAP13, TP53I3, SAA1, IRAK2, RBMS2, PTGES, SLC12A6, FYB1, HOXA2, ERO1A, KRTAP13-3,
ZNF185, TGM4, ITGA5, NBEAL1, PLAC8, ATP2B4, SH2D4A, AOX1, COL4A3, BBS12, TLR8, SYN3, SRPX2, TRIM31, SLC43A2, LAMC2, IFNGR2, NUMB, IL1RN, PHYHIP, SACK1A, AP1S3, CES1, SPRR2A, SLCO3A1,
FOXQ1, MOCOS, TGM5, RHCG, SLC28A3, NCF2, MARVELD1, KRT7, MYO1E, BTG1, CST6, TCF7L2, IKZF2, SVIL, SLC16A4, CCL20, SPON2, OR10K2, CAVIN2, ITGB8, TSHZ2, PAQR5, SMOX, LDLR, LRAT,
ZNF395, PSEN1, TGM2, SKAP2, FSTL3, DENND3, ITGB6, TLR2, RAPGEF2, EMP1, SGMS2, ACOT11, MEX3C, RARRES1, LTA4H, TLR4, ADGRE2, VPS13C, COX7A1, ACO1, LRRC8A, ZPLD1, PTGR3, SERPINB1, ANXA11,
OR10R2, ROBO4, GLCE, PTK2B, HNRNPA1, SH2D3A, BMAL1, NPC2, CETN1, RAB27B, MAP3K9, PDGFC, TSPAN2, DAZAP1, SERPINB8, STAT6, LXN, OSBPL10, PLD5, VRK2, ABCC1, ABTB1, SLC44A1, DHX32, GCKR,
SGPP2, B4GALT6, ALDH3B1, AHNAK, IL6, EPS8, G0S2, SLC6A11, FKBP5, SHROOM3, SBF2, IGKC, CCL18, ALS2CL, DOCK5, RUNX1, PLEK2, SLC37A2, SCEL, NMT2, IL18, ADGRL3, CD59, EVC2, RXFP1,
PML, ABLIM3, STAT4, MTMR10, KCTD4, EFNB2, BNIP2, SIM2, ABLIM1, CXCL2, GJB2, EXT2, PNLIPRP3, SRGN, NEDD4L, PLA2R1, CARD6, LEMD1, FTH1, GNGT1, HKDC1, TCP11L2, ADRA1B, SPTAN1, ANXA10,
UNC93B1, SAA3P, CAPG, LHFPL2, ATOH7, OR51A2, IRS2, TNS4, CLCN4, ERC1, KIAA0319, CMKLR2, SOD2, EEF2, SCG5, DPYSL2, PIK3C2G, RASSF3, GNG2, GNA15, GPR82, FLRT3, GCLC, PDZK1IP1, NOG,
ADAM8, HYAL4, KCTD1, CLTB, LRP10, SPIC, IL17RA, RABGGTA, PLCD1, PINK1, SOCS6, LCN2, DEFB127, ACADVL, DSE, TNFRSF11B, SLCO1B3, MBD3L1, GPR34, GLG1, PTH, CTSZ, GRB14, ADD3, GRIK2,
OSTF1, TNFSF14, SEMA7A, VCAN, CHL1, CUL4B, GSTK1, HHIP, RAP2A, TMEM92, TMEM71, MID1IP1, SPTLC3, PHF11, LPXN, OR5T3, ADGRF1, DAPP1, B3GNT3, RAC2, IL10RB, SCNN1A, TJP2, IL15, TTC7A,
CCBE1, NCOA7, CFLAR, CBLB, RASA1, GNRH1, MAP4K4, AMPD3, PLEKHA7, RELB, GHSR, SLC25A37, ABHD2, ECHDC3, LAMB3, CD55, IL36R, RIOK3, IL33R, OSBPL8, NTF3, C1RL, AFAP1L2, ANXA3, RPL22L1,
ZBTB16, DSG3, DHRS9, OGA, MMP14, CD180, BNC1, WSB2, HPSE, TRIM22, SH3TC2, OPTN, TNFAIP3, ZFYVE27, PSD3, KIF13B, DIAPH2, NFKB1, DNAJB12, EBP, PITPNC1, ZBTB38, EIF3A, QPCT, PER1,
COL17A1, IQGAP1, ZNF438, MYO1H, EPS15, HPS5, SMOC1, HEMGN, OPN3, VPS4B, ANGPTL5, FHL5, SERPINA3, KCNQ3, AMIGO2, HSD17B2, AKR1B1, TK2, PLAGL1, NEUROD6, EXTL3, RASAL2, FKBP1B, COL4A5, BACH1,
DNMBP, OR8J1, TLR1, DKK1, ST3GAL4, RDX, CRYBA1, TNFSF9, SPTBN1, MAOA, PTGDR, CYP27C1, TMTC2, IL20RB, CD276, OVOL2, LTBP3, PGM1, KRTAP11-1, CGB3, PIGB, CASP10, TBC1D8, APOA5, CNTN3,
SULT1C2, SPATA18, PCSK5, CASP12, DGKA, UBE2H, DAOA, CDH20, HOXA1, FRMD3, CAPRIN2, FABP2, MYOC, ELOVL3, TSHR, PARVA, TGM1, TSPAN16, USP9Y, WDR13, GCNT1, OR4X1, PORCN, MAPK4, CDA,
AP2B1, EFNA5, SPRR1B, ZDHHC2, XDH, TRIM29, AK1, CYP4X1, PRSS3, CABP4, FGF2, KLF13, ADAM10, WASHC4, SLC35D2, ARHGAP42, HIVEP2, ICAM2, TAX1BP3, ADAMTS9, BPGM, CHD2, SLC16A7, FGD6, PRICKLE1,
COTL1, WFDC11, GAB3, TRAF3, SIRPB1, EPSTI1, FER, CTSS, ACAA2, ANGPT1, KRT6B, ITGB1, ISLR, ROBO3, TINAGL1, F3, GPR87, SLK, PTPN22, SLC68A1, SERPINB6, KRT10, CKLF, GTF2F2, NRIP1,
MSLN, TMT1A, TLR3, SLFN5, SBNO2, TWSG1, PRG2, PRTG, CDC42BPB, LRRC18, MIA2, GYPC, ADRB2, AP4E1, RHOG, CDH4, PTAFR, COL12A1, PARVB, ERCC5, CDC42EP2, TNFRSF10A, MPZL2, CREG1, PLAU,
NT5C2, IL7R, BMPR2, DNAJC3, TUBA4A, GDA, PCNX1, PTGFR, TRIM21, EPGN, FBN1, CAPNS1, PARP4, RRAS, INPP5F, SEMA3B, EIF4B, PTPRM, TMEM98, SERPINB5, PNPLA3, MAML2, TBC1D14, SERPINE2, PRSS12,
SLC16A3, FKBP9, DNAJC15, TRIM25, TIMP1, WDFY1, BLID, ADGRA3, CHM, ALDH1A3, GANC, CLDN17, OSMR, AKR1C2, SLC6A15, KRT81, B3GNT5, VEGFC, RTTN, EDA2R, COL4A6, FTSJ1, FBXO33, ITGA3, MAN2B2,
CASP4, MAPKAPK3, TCN1, WDR19, FANK1, SMAD2, ENTPD4, KRTCAP3, CYLD, FPGS, ITGB4, GDPD3, KHDRBS1, PRDX5, SPRR1A, CPD, PLP2, CYP24A1, FOS, OR51I1, STX8, VAT1, GYS1, DOK4, STXBP2,
UACA, AFAP1, FAS, SLC22A15, ANTXR2, PTPRE, MMP2, EZH1, PIK3C3, OR2A12, RBM3, CEBPD, RNF19B, CFHR5, HOXD12, TBC1D22A, H1-2, KCNN4, L3MBTL3, OR8B4, AKR1C1, CTSB, RPS9, DAPK2, HAS2,
SP100, MIA, NETO1, OLIG3, CIT, TSPO, USP25, PCSK7, DLC1, DENND4C, NT5E, MLKL, ARHGAP12, ARL4D, ADAMTS6, PRDM1, ARHGEF1, PDLIM1, DSC2, PPARD, OR5AN1, MPST, HMGA1, TMPRSS11E, PPP4R1,
LYSMD4, OR1N2, CD151, PRRG4, PKN2, HOXA9, DMXL2, ACTN4, ZZEF1, RNF145, TNFRSF10B, EXOC1, IL9, SCLT1, PLEKHA1, MBOAT2, KCNJ15, TLE5, DENND2C, TAAR6, CD109, PDLIM4, POLR2E, RAB9A, NETO2,
IL23A, ELOVL6, SACK1F, OR9Q2, DUSP4, ELMO3, BBX, MYD88, FLII, JMJD1C, COL4A2, AZI2, ACP3, ZBTB20, BIN3, TMEM164, SPRR2D, CD99, BTC, CBY2, OR8K5, RHOBTB2, CDCP1, SAT1, OMG,
ARHGEF3, NCK1, ETV6, ANGPTL7, LOX, STN1, PHKA1, CTNNAL1, LPL, EHD4, THSD4, SLC43A3, MET, RETSAT, HIF1A, SLC41A3, CES2, GFPT2, ADAMTSL4, KIF1C, FBXW10B, PRKG2, HECTD1, MYADM, ZDHHC12,
SLFN13, CAVIN1, PLAUR, DHRS7, CHD9, FOSL2, KLF3, ABCA7, MYO9A, SLCO2A1, FYN, ZMAT3, ECHDC2, CCNY, IL1R2, RHOA, CD14, DIS3, MED15, SLC16A5, AKAP12, HPS6, UPP1, LPIN1, ID1,
AIG1, SEMA3C, APLP2, ABR, RPS27L, COX8C, CASP5, MAFB, PKP3, TNFAIP1, GRN, SCGB3A2, CCNG2, S100P, LHB, MTMR8, IRX3, DERA, PAWR, CXCL6, PXN, PBX4, RIPPLY2, ERMAP, NAV2,
F9, CLIP4, HACD2, LYN, RBL2, DENND2B, CHIC2, AGPAT2, SLCO1B1, RNF149, SMAD4, RPUSD4, ZDHHC3, MARF1, ARHGAP27, OR5W2, IL4R, EPB41L4A, GAS6, OR51Q1, ITPK1, TPH2, MICALL1, PRG3, NCOA3,
OR1N1, MGLL, PITPNM2, DOCK7, TMEM102, P3H2, SRY, MAP2K1, UBE2U, CHST11, KCNA5, TUBA4B, FBXO32, PPP3CC, CAV2, CBLN3, MT1F, RPS6KA4, APBB2, AFM, BAX, AIF1, RNPEPL1, SRI, SLC11A2,
SPA17, OR1L3, PRR11, APOL6, JAK1, MSRA, TGFB2, PROM2, PYGL, NADSYN1, SPC24, SEPTIN11, TNFSF12, TIMP2, PRDM5, HECA, FUCA1, RAB34, RARG, LRP11, CCDC50, TEAD1, SPATA22, LNPEP, STK10,
TAOK3, ANXA1, ETS1, SH3KBP1, NLRP14, SNX9, CLDN1, STXBP5, ITSN1, EPB41L4B, AICDA, PPP1R14C, LSS, FRMD6, TXNRD1, KCTD10, ECHDC1, RPL10A, DCTD, CAPN2, CDH9, GNB5, ELOVL4, ATXN3, NEK9,
SLC25A6, SLC35F2, TLCD3A, GSTZ1, ERBIN, OSBPL5

Low expression (3578):
FBXO42, FUT7, CIDEC, DNAJB8, TAS2R1, SNAI3, HTR5A, ATOH1, ART1, LHX6, TNFRSF13C, OPN1LW, TMEM78, NSMCE3, CLDN2, BCL6B, MAGEA8, LILRA2, FGF4, MPDZ, SDF4, GPR142, WIPF3, PRRT2, TTLL6,
ODAD1, AMN, VSX2, KCTD16, CBX6, LZTS1, WFIKKN1, ADRA2A, ASB18, PXDNL, WDR86, MDS2, GARNL3, KRT84, OR4A13P, MORN1, PSD2, EMID1, MAGEA10, ELOA3BP, S100A7P3, PTGDS, LRRC4B, TMEM9, PRDM2,
CEACAM4, PAX5, GAL3ST2, LAT, ZFYVE28, IHO1, IGLV2-18, GZMM, LHFPL4, PMCHL1, C1QTNF7, CHIT1, APOA1, TRPM3, SFTPA2, LRFN5, KREMEN2, CCDC40, SVOP, HYDIN, FCN2, OR5M9, PTPN5, MAP4K1, FLRT1,
SOX18, TSHZ3, SMG5, GNPDA1, HIC1, CTRB1, FGF8, EBI3, CYP2A7, SCRT1, OXSM, SSX5, SLC7A14, LRRC24, CABP5, SCARF1, CCDC121, COL9A1, MAGEA5P, SHC2, CSH1, CA5A, TRIM72, ARFGAP1, SPEF1,
FAM53A, MAGEB10, CALCB, PILRA, DPM3, TCF23, FOXB1, PROX2, LRRC26, IGLV1-50, MAGEB16, LBP, SLC30A3, KRTAP10-4, KRTAP10-12, GPR146, ACP5, TTLL13, RLBP1, OR2AJ1, PPY2P, IL9R, PEPD, CRYAA, ANKRD39,
VIL1, KLHL17, RHBDD3, POLR2K, LMTK1, CLEC11A, GOT1L1, THPO, ADRB1, CHST6, SOBP, CATSPER4, KPRP, CNGA4, EBF4, LYZL1, PRB1, NOBOX, DRGX, WNT4, GADD45G, REG3A, DEFB103A, SLC18A1, OR4D2,
LILRB2, CEMP1, NPHS1, GBA3, VHLL, PTP4A3, LIN7B, RNASE10, KRT77, WNT10B, KRTAP4-9, LRFN2, HCN2, B3GAT2, OR6C3, GRK1, PRIMA1, AADACL3, PNCK, POM121L2, OR5H2, SGK2, ESPNP, MNX1, ADPRHL1,
C1QTNF5, PRDM12, SLC4A1, B3GALT6, PANK4, KIF26A, SAMD11, HPR, KNCN, XKR4, OPN4, MS4A13, SCAND1, SS18L1, PTGER3, ITIH5, PAGE1, FOXG1, PAGE5, KRTAP6-3, TBC1D10C, SLC11A1, MAPK8IP1, MEOX1, MUC6,
NAT2, RNASE13, RAB37, KRTAP10-11, PARP1, HCN3, CPXM2, MSGN1, UCP3, MLC1, THAP3, DIO1, ZBTB48, GPR137B, CFAP65, SLC6A3, TMEM132D, OR2AP1, KCNE1, GFRA2, SGSH, ITGAM, FAM135B, MPO, WNT6,
CPXM1, DCD, PPP1R2C, VMO1, DEFB124, AGTR2, OR10G4, SCML4, MYNN, NHLH2, KRTAP23-1, ZSWIM3, GPATCH3, FCGBP, MAML1, ZBTB9, ATP5MKP1, DTX1, OR2AE1, RIC3, CD1C, OR2T10, SLC35A4, SLC26A11, TMPRSS9,
ACR, NR5A1, PEX14, C1QTNF12, GRIN1, ABRA, SLURP1, SPN, INTS11, KCNT1, TAF7, AVPR2, PTCH2, SYP, FATE1, MAMDC4, OR7A17, BMP8B, HMX3, TLE6, GRAP, TPRXL, CCDC106, DRD3, GJB6,
DDIT3, CCL3, ARSH, SNRPE, ZBTB10, IGLV2-33, PNMA6B, FOXI2, OLIG2, CACNA1C, TRIM60, VIT, RBBP5, CROCC, ZNF14, LRRN2, ADGRG4, BTBD3, PPP1R3F, CHRDL2, KRTAP10-9, OR7D4, DOK3, MTX1, GIMAP6,
THAP8, PLG, HMCN2, AKR7A2, OR2T4, BEX5, OPRK1, STRC, GJA4, GJC1, GNAZ, ZAR1, KCNN1, OR2L8, PYCR2, SHE, PCP2, NBPF7P, SSTR4, ADGRD2, IGFALS, RPS4Y1, TBX1, SERPINA11, VSIG2,
OR10H1, SLC25A44, BMP8A, LSM14B, NUAK2, CD209, U2AF1L4, ADAMTS4, XAGE3, UBE2J2, PITX2, DNASE1L2, KRTAP4-3, CIB3, ZNF692, OR5E1P, KIR3DL2, ANKRD45, KRT35, FCRL5, KRTAP5-10, PRSS33, ASB2, NDRG4, SCNN1D,
SCAMP3, CCR2, LIPC, STAP1, SPRN, IZUMO1, KALRN, CDCP2, ADAM29, PYCR1, PNPLA7, SPIB, NANOS2, FREM3, GCK, OR5AU1, WDR25, DHRS7C, MBD3L2, RERE, SIGLEC15, IGHE, MXRA8, ZP1, CRB2,
IGLV3-27, PLCH2, ZSCAN21, HOXD9, GRM5, OR52E4, MGAT3, ZNF208, ENTPD8, RER1, PSMG3, CHRNG, TMEM52, GRIN3A, AHRR, OR2L13, NBPF22P, SLC7A3, TCEAL5, ADAMTS13, NDRG2, ELAVL3, DPY19L2P2, UNC5A, ART5,
KRTAP10-2, DEFA5, GALR3, CRABP1, PHF24, KCNK3, CHRNA7, PGD, NKX2-4, GLIPR1L2, TM4SF4, HP, ZNF669, FCGR2B, PTCHD3, ZSCAN1, KRTAP19-2, DPF1, COL25A1, TBC1D24, APOBEC4, OR51B4, FEZF1, GNG8, SSTR5,
TEX28P1, NPHP4, PTCD1, VCX3A, PNPLA5, TAS2R41, MRC1, LRRC47, COL9A3, ZBTB17, SHBG, GRM6, RASL12, SETMAR, KRTAP10-3, OR10H5, RAMP3, ACY3, TH, MAD2L2, CCL1, COL18A1, CR1L, LYPD6, PPM1H,
ERAS, RHBDL1, WHRN, IPO13, TTC21A, LEFTY1, CLU, OR2T34, NEK10, KCND1, SMTNL2, PDE1A, LZIC, LSM10, MRPL55, RAD9A, ESRRB, ECEL1, RBMY1J, SLC2A8, TUSC1, PRX, BGN, ADRA1A, FAM131C,
CLCNKB, OR6C68, GPR78, NAPSA, DRD5P2, CHST1, NR4A3, GLRA4, DNAJC16, CHST8, FGF1, ODAD2, HBG1, IGHG2, LACTB2, TCP10L, GTF2E1, MUTYH, CRHR1, DELEC1, CYP2A13, NGRN, SLC66A1, ZP3, HOXC10,
CR1, CDC7, POLR3K, ADAMTSL1, MUC8, CSHL1, CAND2, UBL4B, SH2D3C, SRP19, ALDH1A2, KBTBD6, NQO2, PRR3, LRP5L, ISG20L2, OR5H15, CCNL2, SPATA19, FER1L5, NAPSB, MST1, SETD1B, PRR9, TRIM61,
OC90, DLGAP3, RASGRP2, ARHGAP4, SLC34A1, KCNA6, ZBTB26, TMEM132B, TTLL9, ESPN, USP48, CHRNB2, DSCR9, ZGPAT, MYH7B, COPS9, MAL, KIF25, NOTUM, CAMP, COL22A1, SYT2, DENND2A, KRTAP4-2, SH3GL2,
DMRTC1, CCL16, SPRED3, GPR151, PCDHA3, IGHG4, MOV10L1, ZBTB37, GATA5, GPR27, MTHFD2, CYP2G1P, HEXIM2, TMEM121, FAM47A, ROR2, LRRC55, UTS2R, D2HGDH, PIPOX, SSX8P, ADM2, OR2T27, HLA-DRB1, PRCC,
TRIM62, UNC93A, GRM4, CX3CR1, PHF13, AIFM1, NEFH, DNAH1, DIP2C, RHO, CYP2W1, SLC16A11, ARID3C, HORMAD2, PTGER1, PCDH17, IL2RA, ZNF704, RNF216, NXPH4, ATP8B4, RSPH10B, PFN3, DNAJC11, LILRA3,
EID2B, DFFB, FIGNL1, OR2J1, SAMD5, CECR2, ZIK1, ACBD3, STK32A, UNC13A, CAMTA1, RLF, OR8B12, UGT2B10, DIRC1, VAV3, EPHA6, PGA5, OR2T29, PRCD, PRDM15, FLYWCH1, SFXN5, LINGO2, DLG2,
GAB4, COXFA4L2, KRTAP12-4, AKR7A3, HS3ST6, PARK7, IYD, FAM20A, TUB, CLEC4GP1, TRO, USP29, OR13C5, HFM1, KIF26B, GSTA2, LILRA6, LRP4, PDIA2, CEL, SLC26A3, UGT2B28, OPRD1, C9, LGALS7,
MESP2, SIGLEC5, ZC3H12D, FAM78B, KCNK13, OR10AG1, SSX2, PDRG1, SEPHS2, LAT2, GPR20, CNN1, SBK1, TUBB2B, OTOP1, CDC20B, IFITM5, SPDYC, GZMA, DISP3, SERF2, SHROOM2, UGT2B11, BPESC1, NCDN,
GAS7, LMTK3, ALB, FNDC1, ANKRD46, RELL2, PRAP1, OR5H6, TUBE1, THSD7B, MYO15B, TMEM39A, COLEC11, CYP2S1, IGLV1-36, ATP6V1G1, PPT1, DAPL1, OR5H1, OR52R1, OR5D16, NYX, MAB21L1, PSRC1, OR51H1,
TEKT4, DDX56, GH2, TSPYL6, TMC8, ADH1A, CRIP3, SELPLG, CEACAM20, SLC2A4, SH2D6, UBB, RLN3, MS4A1, OR11L1, IQCF1, PLEKHN1, ASPSCR1, IGLV7-43, GDF7, LCE3B, NAB2, SLAMF8, RNASEH2C, IGSF22,
UBE2T, MEG3, TAS1R3, VPS37C, FOXH1, LBX2, PPP1R15B, ICAM5, PREB, RNASE1, OGFOD2, LIMS2, SLC13A4, NPW, APCDD1, OXNAD1, GPD1, PCDHB12, TAF4, IGLL1, EPHA5, LHFPL5, COL2A1, ASNS, DKK3,
CFAP74, NADK, ZCWPW2, ASTL, ACMSD, SLC8A2, SDSL, PDZD7, KLHL12, NPPA, TBXT, SOX14, SEPTIN1, SPINK2, TMEM186, USP26, MSTO1, ETV2, IFNA14, NMNAT1, NTRK3, NXF3, KCNH1, SHANK3, SNX22,
SSX1, GCAT, MORC2, ELOA3P, HES6, MAGEA1, PAGE3, SLC29A4, FMO6P, TMOD4, EDN3, VWF, SYNGR4, RTL1, SLC45A1, FBXO47, SLC2A6, NAP1L6P, CACNA1E, IGHA1, HES4, OTOG, BTNL8, LGI4, COL15A1,
H2BC8, KRTAP5-3, MDM4, OBSCN, TF, DEGS2, NCR2, KRTAP1-3, DDN, KRT32, MUC2, SH2B2, AIFM3, EPHA10, ZNF487, SPEN, SETD4, CRTC1, TRIM9, GABBR2, ABCC6, SYNGR1, GPR148, WNT8B, CD177,
MAP4K2, GEMIN7, ZNF786, SPANXN1, KIR2DL1, PLAAT1, LEAP2, KRTAP19-6, PRAMEF15, LILRB1, FAM90A25P, DOC2A, ITPR1, DRD2, IL27, ALX3, MYOCD, COL23A1, FAM74A4, DUSP8, FZD9, RTN4RL2, AOC3, CYP4F22, SEC14L4,
POU2F2, GPM6A, FOXN4, TTN, CCDC33, SOX17, CORO2B, HNRNPC, CORT, GDF5-AS1, OSR2, APOC2, TP73, KRT33B, ADAMTSL2, CTHRC1, ATP2A1, IRX6, NDUFB3, SIAH2, TAS1R2, SAMD3, PCSK4, CPZ, ZNF497,
OR4K17, MYH1, GALR2, MFN2, TTLL10, TIGD6, CALHM4, ANXA6, KCNH4, OR5F1, GNMT, TTLL2, TTC1, KLHL33, GAD2, ADGRL1, ZNF287, TEX14, SIX1, CRH, GP9, SSX4, ARC, THAP7, GLIS1,
PKD1L1, CCRL2, ZSWIM1, XKR9, OCM, C1QTNF4, SLITRK2, SOHLH1, RYR3, KY, NKPD1, GFRA3, TCP10L3, F13A1, NKX6-1, FSTL4, CLCNKA, NDUFS8, H2BW2, NSL1, MYCBPAP, CCL25, GCC1, PLP1, GPRC5D,
WSCD2, CCDC78, FUT4, ALPI, KCTD19, NR4A1, LCN1, DLL1, ZFAND3, RDH12, BUD23, OR5D18, MEF2B, UPK1A, ZIC3, ZNF2, PIGH, GLRX5, ZNF483, ZNF705A, CYP1A1, KBTBD11, EXOC3L2, TIGD1, RDH5,
ZMYND10, ZFHX2, LYPD2, POU3F2, OR13D1, OR2T3, MYCN, TAMALIN, HSPA1L, RCOR2, UCHL5, SSU72, ZSWIM5, LSG1, UNC13C, PAOX, ARMC5, RPTN, PSMB4, CYP2F1, CHRNB4, MYCNOS, RFTN1, ICOSLG, RMND5B,
CPN1, KCNIP2, SEMA6B, ZNF783, F12, IL4, ASMT, RIMBP2, LIME1, GIPR, CACNA1I, C1QL4, CSF3R, SLC25A33, TYW2, MYO1G, NOVA2, MAGEC2, CYGB, GPR50, KCND3, TATDN3, OR8G1, TBX20, STXBP5L,
RNF144A, PCDH19, USP51, PIGM, NKX2-5, FBLN2, PLAC8L1, SPANXN4, MOCS1, RHBDL3, NDUFB4, IFNA21, PREPL, SLC67A2, NDUFA3, CYP2B6, RAVER1, NDUFC1, SNAP91, PCSK2, CYP4A11, OR52I1, RTL4, APLN, PLXND1,
RBMY1D, PDE6B, IQCJ, JSRP1, TBX10, LCN12, ZNF470, KCNIP1, ENTPD1, ADAMTS2, KRTAP5-6, SLC6A17, SSX9P, LDLRAD1, NBPF3, LRFN1, ADAM33, ZNF570, SLC5A9, SNAP25, MS4A4A, OTOA, ABCA2, MAGEB5, LINGO4,
NPAS1, DYDC2, PRSS36, NXT1, HOXD10, FRMPD4, KRTAP10-6, HNF4A, CNPY1, ZFAND2A, TDRD10, AURKAIP1, IGFL3, ODF1, CDH24, ZDHHC14, MTAP, CDH23, GUCA1B, SYN1, MTMR7, ZNF678, GAGE10, ELN, CLK2,
OR2L3, NOS3, GABRA5, CDH17, SF3B4, GMEB2, CACNA1G, GGT6, SGSM1, TRIM11, CLSTN1, SERINC4, CD8B, RBM38, ANKS3, METTL1, OR5K4, HOXB5, ASB11, OR4A5, SYTL3, SEMA6C, KLF15, ALPL, KRTAP10-1,
ZIC5, TLX1, FAM107A, DCX, RHBG, CSAG1, ODF4, SPANXN5, KRTAP5-5, FAM9C, GPATCH2, GRIP2, SEMA3G, ADGRF3, ANKS4B, RGS9BP, CLDN11, UPK3A, NVL, PMS2, C1QL3, PCYOX1L, LILRA4, KIFC2, BCL2,
TRIM73, ZDHHC11, RHOXF1, DBX1, THBS4, SDHB, PGBD4, MAGEA2, ECE2, TRIM50, DLGAP2, DSG1, CD53, GABRD, HIGD1B, GRM2, FEZF2, FOXRED2, SUV39H2, RFPL4A, SIGLEC11, TMEM145, VPS37D, RRH, LILRA1,
ADORA3, SNAPC5, XRCC3, OR5B21, SETD1A, CRIPTO, KLHL26, FSD2, NANOS3, HCFC1R1, TPSG1, SPRR4, TSHB, CHRD, LCE1D, CIBAR2, GUCY2F, LRSAM1, CTAG1B, FLVCR1, RFLNB, LSM3, MRPS14, SLC38A3, IGLV3-21,
AQP12B, NEU3, RSAD2, HRNR, COL24A1, NANOGP1, TSEN54, ACTRT2, TRIM43, CD300C, KRTAP9-3, CPLX2, SCUBE1, NDUFA2, MAD2L1BP, GLT1D1, PRAMEF8, CRISP2, FAM87B, IGLV3-16, IGLV10-54, TLCD3B, SLC22A20P, HES5, SLC2A11,
GJA8, NGLY1, PUS1, JTB, IGHA2, SIVA1, SCUBE2, FGD2, HOXB7, PTCRA, CYB5R1, CABLES2, EMILIN2, KLRG2, NRG3, FAT3, NTN1, TYRP1, RNF187, FHAD1, ONECUT3, ABHD1, NEUROG3, RPS6KL1, SPATA2,
OR6C65, SLC25A42, LYZL2, MAT1A, AGBL3, TERT, TRPV1, DEFB131A, DBP, HBB, OR5P3, TAFA5, DNM3, SPAG11A, CLLU1-AS1, NECAP1, ZBTB40, TTBK1, ASB14, CFAP52, OR5M8, RCC2, TMEM81, A1BG, NCR1,
MYLIP, TTC7B, TEX12, H1-8, RXFP3, FGFR4, VN2R1P, MRPL34, LRRC38, CACNA1B, UNCX, CHRNE, DUSP28, RCOR3, SLC16A9, KDELR2, CA11, BOC, DIPK1B, COX7B2, NR2E3, H19, ZNF479, NAXE, ADGRB1,
AIRE, EID2, F7, CSAG2, MGAT4C, OR2D3, TSPAN8, KLHDC7A, GABRR2, FASLG, ROPN1L, ZBTB32, ZNF425, PFDN6, SMG7, PAIP2, EAF2, FOXD3, UAP1L1, CTAGE6, TMEM74, FBXO44, DCST2, HAX1, MED30

Gene set: MCF10F
Normal breast epithelial cell line. (BRENDA Tissue and Enzyme Source Ontology, BTO_0003900)
